# Omega-6 fatty acid metabolism

Organism: Homo sapiens
Source: EHMN, ConsensusPathDB

Genes (28):
- ACOX1 (acyl-CoA oxidase 1)
- HSD17B4 (hydroxysteroid 17-beta dehydrogenase 4)
- FADS2 (fatty acid desaturase 2)
- ECHS1 (enoyl-CoA hydratase, short chain 1)
- DECR2 (2,4-dienoyl-CoA reductase 2)
- ECI2 (enoyl-CoA delta isomerase 2)
- ACSL5 (acyl-CoA synthetase long chain family member 5)
- ACSL1 (acyl-CoA synthetase long chain family member 1)
- ECI1 (enoyl-CoA delta isomerase 1)
- DECR1 (2,4-dienoyl-CoA reductase 1)
- ECH1 (enoyl-CoA hydratase 1)
- HADHB (hydroxyacyl-CoA dehydrogenase trifunctional multienzyme complex subunit beta)
- ACSL6 (acyl-CoA synthetase long chain family member 6)
- ELOVL1 (ELOVL fatty acid elongase 1)
- HSD17B10 (hydroxysteroid 17-beta dehydrogenase 10)
- ACSL3 (acyl-CoA synthetase long chain family member 3)
- ACOX3 (acyl-CoA oxidase 3, pristanoyl)
- EHHADH (enoyl-CoA hydratase and 3-hydroxyacyl CoA dehydrogenase)
- FADS1 (fatty acid desaturase 1)
- HADH (hydroxyacyl-CoA dehydrogenase)
- FADS3 (fatty acid desaturase 3)
- DBI (diazepam binding inhibitor, acyl-CoA binding protein)
- ACAA1 (acetyl-CoA acyltransferase 1)
- ACAA2 (acetyl-CoA acyltransferase 2)
- SLC27A2 (solute carrier family 27 member 2)
- ACOX2 (acyl-CoA oxidase 2)
- ACSL4 (acyl-CoA synthetase long chain family member 4)
- HADHA (hydroxyacyl-CoA dehydrogenase trifunctional multienzyme complex subunit alpha)
